# Generalized neonatal hypotonia

Organism: Homo sapiens
Source: Human Phenotype Ontology gene annotations

Muscular hypotonia (abnormally low muscle tone) manifesting in the neonatal period and affecting the entire musculature.

Genes with this phenotype in their diseases (23):
- MECP2 (methyl-CpG binding protein 2): MECP2-related severe neonatal encephalopathy (ORPHA:209370, frequent)
- BPTF (bromodomain PHD finger transcription factor): 17q24.2 microdeletion syndrome (ORPHA:529962, frequent)
- PEX26 (peroxisomal biogenesis factor 26): peroxisome biogenesis disorder 7A (Zellweger) (OMIM:614872)
- ATP2B3 (ATPase plasma membrane Ca2+ transporting 3): X-linked non progressive cerebellar ataxia (ORPHA:314978, frequent)
- ADNP (activity dependent neuroprotector homeobox): Helsmoortel-Van der Aa syndrome (ORPHA:404448, very rare)
- PEX3 (peroxisomal biogenesis factor 3): peroxisome biogenesis disorder 10A (Zellweger) (OMIM:614882)
- PEX12 (peroxisomal biogenesis factor 12): peroxisome biogenesis disorder 3A (Zellweger) (OMIM:614859)
- GDAP1 (ganglioside induced differentiation associated protein 1): Charcot-Marie-Tooth disease type 4A (ORPHA:99948, occasional)
- PEX6 (peroxisomal biogenesis factor 6): peroxisome biogenesis disorder 4A (Zellweger) (OMIM:614862)
- PEX10 (peroxisomal biogenesis factor 10): peroxisome biogenesis disorder 6A (Zellweger) (OMIM:614870)
- VAC14 (VAC14 component of PIKFYVE complex): Yunis-Varon syndrome (ORPHA:3472, frequent)
- SUCLG1 (succinate-CoA ligase GDP/ADP-forming subunit alpha): mitochondrial DNA depletion syndrome 9 (OMIM:245400, 2/2)
- FIG4 (FIG4 phosphoinositide 5-phosphatase): Yunis-Varon syndrome (ORPHA:3472, frequent)
- ITPR1 (inositol 1,4,5-trisphosphate receptor type 1): spinocerebellar ataxia type 29 (OMIM:117360, 1/1)
- MT-TT (mitochondrially encoded tRNA threonine): Lethal infantile mitochondrial myopathy (ORPHA:254857, occasional)
- MED12 (mediator complex subunit 12): FG syndrome type 1 (ORPHA:93932, frequent)
- MTHFR (methylenetetrahydrofolate reductase): Homocystinuria due to methylene tetrahydrofolate reductase deficiency (ORPHA:395, occasional)
- EEF1A2 (eukaryotic translation elongation factor 1 alpha 2): autosomal dominant intellectual developmental disorder 38 (OMIM:616393, 2/2)
- PSMD12 (proteasome 26S subunit, non-ATPase 12): 17q24.2 microdeletion syndrome (ORPHA:529962, frequent)
- TBC1D24 (TBC1 domain family member 24): Progressive myoclonic epilepsy with dystonia (ORPHA:352596, frequent)
- COG4 (component of oligomeric golgi complex 4): COG4-CDG (ORPHA:263501, frequent)
- PEX16 (peroxisomal biogenesis factor 16): peroxisome biogenesis disorder 8A (Zellweger) (OMIM:614876)
- SYNE1 (spectrin repeat containing nuclear envelope protein 1): Autosomal recessive myogenic arthrogryposis multiplex congenita (ORPHA:319332, very frequent)

Identifier: HP:0008935
Synonyms: Generalised low muscle tone in neonate; Generalised neonatal hypotonia; Generalized low muscle tone in neonate; Hypotonia, neonatal, generalised; Hypotonia, neonatal, generalized
Parent terms: is a Neonatal hypotonia
